# PMC3145766-pone.0022856.s007.xlsx-Down-reg-overrep-bp-BINGO-Unnamed 49

Organism: Homo sapiens
Source: Enrichr library Rummagene signatures
Set type: gene sets mined from supplementary tables of open-access papers
Resource: https://rummagene.com/

Labelled down (13):
CLCNKB BCL2L12 UBE3D CTPS1 TBL1X CLCNKA TPST2 TBL1Y EYA2 ASS1 MTERF1 MTHFS PCNX1

Study: PMC3145766
